CARF (calcium responsive transcription factor)
Homo sapiens, ChEA3 tissue library, liver

Content: genes co-expressed with the factor in samples of this tissue

Co-expressed genes (300):
ZMYM6, PPM1A, XRN1, PARP11, USP33, ABHD18, KANSL1L, PHC3, CYB5R4, DNAJC24, MBTD1, USF3, CREBRF, N4BP2L2, ABI2, FBXL4, CCDC125, GALR1, ZSCAN30, PUS10, SHPRH, CNTLN, TENT2, HELB, KCTD18,
CAPS2, CHRM5, IRAK1BP1, TPP2, CHD9, IRAK4, CFAP69, MBD5, OLA1P3, BICRAL, AMN1, WFDC11, BRWD1, SENP7, MIER1, VWA8, TET2, ANKUB1, UBR3, GTPBP10, RC3H1, EPPIN, MAP3K2, ANKAR, ZNF429,
TRIQK, FAM228B, RP11-484L7.2, NHLRC2, KIAA0825, ZNF619, CCDC158, LYST, ATXN7, KRIT1, VPS36, NPAP1, ZNF24, ANKRD20A19P, CCDC144A, HTN3, RP11-536C10.3, SPEF2, RBM41, RP11-64D22.1, TTC39B, SPATA6L, ZNF507, RP11-1113L8.6, SCRN3,
ZNF662, ZNF780B, CCDC82, MON2, CLK4, NFX1, POU5F2, RPL7L1P10, ZNF471, ZNF780A, VCPIP1, ERBIN, ALG10B, MORC3, REV1, MSH3, SEPTIN14, TBCK, CEP43, ZNF280D, ZFP14, PHF3, KLHDC1, SLC10A5, ANKRD44,
ZNF493, SECISBP2, RP11-74M13.4, RUFY2, ZNF562, LATS1, CNOT6L, UBR2, NCOA2, NAPEPLD, CARD8, YTHDC2, ICE2, CTCFL, APLF, TYW5, IQGAP2, CCDC83, LHFPL5, STXBP3, ADAMTSL3, NPAT, THAP6, CEP44, AC008072.1,
XPNPEP3, TBC1D32, PCGF5, LYRM7, POLK, RP1-76C18.1, RP11-203I2.2, CSNK1G3, RP11-455G16.1, AKAP9, UBN2, RP11-749H20.3, BRD10, CPED1, ASPA, ABCA9, PACRGL, SLC25A40, FAM76B, ZNF148, INTU, KATNAL2, TMEM182, CCDC38, NCOR1,
SUCLG2P4, ITPR2, GADL1, COBLL1, DCUN1D1, IFT88, CLN5, FRMD4B, STK33, FAM221A, CFAP251, AL023806.1, TDRD6, TIGD1, THUMPD1, MARF1, CRBN, L3MBTL4, OR4A14P, ZNF326, SLC16A7, BAZ2B, RP11-632K20.7, ZNF621, TRMT13,
TEX9, NEMP2, FLACC1, SPINK9, STK3, NEK1, ZBTB14, DYNAP, TRMT1L, PDS5B, ATAD2B, INO80D, CYB5R5, DMTF1, LCLAT1, PMS1, SOX5, CCNT2, ATP5F1AP10, VAMP4, ZC3H6, ALG11, IKZF5, ABCA8, TEX35,
CCDC169, BIVM, SULT1C5P, STAU2, CHP2, ZNF33A, FAM227B, DLG2, MAB21L3, ARHGAP15, PTGR3, OMG, ELK4, KIAA0586, TDRD3, CCDC30, ZNF641, DOP1A, TSGA10, ST8SIA5, UNC80, AP002962.1, BRAF, SLC14A2, PTBP2,
DCAF17, HYCC2, B4GALNT2, ZNF736, LIN7C, DELEC1, CCDC122, ZNF37BP, SETD2, MTM1, RCOR3, PDZD9, UTS2B, ZKSCAN1, SATB1, WDR7, PCF11, EPS15, RPS4XP5, EFCAB5, SLCO1B7, SCYL2, PPWD1, MYNN, RGR,
NEK4, RICTOR, IFT74, TBC1D15, TRAPPC13, AC008565.1, ZBTB37, ZDHHC21, ZMYM5, KLHL24, C11orf65, CBR4, HDIP1, ZNF717, CCDC66, OTUD4, RAPGEF6, TTC7B, AGO3, CTC-281F24.3, EFHC1, TENM1, ABCA6, FGD4, RP11-47I22.4,
KCTD9P4, CCDC144BP, PPP4R3B, SREK1, ITSN2, PDLIM1P4, S100PBP, SH2D6, GUCY1A1, C8orf44, ERI2, HACE1, HCFC2, BBIP1, SMC5, KLF12, STYX, ZNF225, TOM1L1, KIAA2012, MFSD1P1, SEC24B, MAPDA, LDHAL6CP, MKLN1
